CTD Gene-Disease Associations
Organism: Homo sapiens
Source: Harmonizome
Disease-gene interactions from manually curated literature

Microcephaly, Primary Autosomal Recessive, 1: MCPH1
Cleft Palate, Isolated, And Mental Retardation: UBB, SATB2
Sleep Apnea, Obstructive: EDNRA, IL6, TNF, IL1B, CASP3
Arrhythmogenic Right Ventricular Dysplasia, Familial, 5: TMEM43
Mental Retardation, Autosomal Recessive 10: MRT10
Glutamate formiminotransferase deficiency: FTCD
Cutis laxa, recessive: FBLN5
Deafness, Autosomal Dominant 13: COL11A2
Deafness, autosomal recessive 55: DFNB55
NEURONOPATHY, DISTAL HEREDITARY MOTOR, TYPE IIC: HSPB3
Charcot-Marie-Tooth disease, X-linked recessive, 3: CMTX3
Familial schizencephaly: EMX2
Isobutyryl-CoA dehydrogenase deficiency: ACAD8
Epileptic Encephalopathy, Early Infantile, 4: STXBP1
ERYTHRODERMA, ICHTHYOSIFORM, CONGENITAL RETICULAR: KRT10
Myopia 12: MYP12
Alopecia-Mental Retardation Syndrome 2: APMR2
Anemia, Sideroblastic, Pyridoxine-Refractory, Autosomal Recessive: SLC25A38, GLRX5
Tight skin contracture syndrome, lethal: LMNA, ZMPSTE24
Lysosomal beta-mannosidase deficiency: MANBA
  A lysosomal storage disease that has_material_basis_in deficiency of the beta-A-manosidase enzyme resulting in the disruption of N-linked glycoprotein oligosaccharide catabolism. (Human Disease Ontology, DOID_3633)
Waardenburg Syndrome, Type 4b: EDN3
Herpesviridae Infections: NECTIN1, SCN9A, SCN8A
Ptosis, Hereditary Congenital 2: PTOS2
DEAFNESS, Y-LINKED 1: DFNY1
ASTHMA-RELATED TRAITS, SUSCEPTIBILITY TO, 2: NPSR1
Spondylo-Megaepiphyseal-Metaphyseal Dysplasia: NKX3-2
Epilepsy, Frontal Lobe: CHRNA4, CHRNB2, SLC4A10, KCNT1
Leukoencephalopathy, Cystic, Without Megalencephaly: RNASET2
Spinocerebellar Ataxia, Autosomal Recessive 8: SYNE1
PROSTATE CANCER/BRAIN CANCER SUSCEPTIBILITY: EPHB2
